Organism: Canis lupus familiaris
Source: miRDB v6.0
Method: targets predicted by MirTarget, scored from 50 to 100; a score above 80 is most likely real

Predicted targets, score 80 to 90 (36):
- ABCD3 (ATP binding cassette subfamily D member 3)
- ADAMTS5 (ADAM metallopeptidase with thrombospondin type 1 motif 5)
- ADCY2 (adenylate cyclase 2)
- AGGF1 (angiogenic factor with G-patch and FHA domains 1)
- ARID4B (AT-rich interaction domain 4B)
- ATOH7 (atonal bHLH transcription factor 7)
- ATXN1 (ataxin 1)
- B3GNT5 (UDP-GlcNAc:betaGal beta-1,3-N-acetylglucosaminyltransferase 5)
- C1GALT1 (core 1 synthase, glycoprotein-N-acetylgalactosamine 3-beta-galactosyltransferase 1)
- CDH13 (cadherin 13)
- CRY2 (cryptochrome circadian regulator 2)
- EDEM3 (ER degradation enhancing alpha-mannosidase like protein 3)
- GABRG1 (gamma-aminobutyric acid type A receptor subunit gamma1)
- GOSR1 (golgi SNAP receptor complex member 1)
- GRIA4 (glutamate ionotropic receptor AMPA type subunit 4)
- KLF5 (KLF transcription factor 5)
- KLK13 (kallikrein related peptidase 13)
- LOC612524 (putative protein SSX6)
- MTMR9 (myotubularin related protein 9)
- MYLK (myosin light chain kinase)
- NOTCH2 (notch receptor 2)
- NUS1 (NUS1 dehydrodolichyl diphosphate synthase subunit)
- PCDH9 (protocadherin 9)
- PDZD8 (PDZ domain containing 8)
- PPM1D (protein phosphatase, Mg2+/Mn2+ dependent 1D)
- RAD51C (RAD51 paralog C)
- RAPGEF2 (Rap guanine nucleotide exchange factor 2)
- RECK (reversion inducing cysteine rich protein with kazal motifs)
- RELCH (RAB11 binding and LisH domain, coiled-coil and HEAT repeat containing)
- SIAH1 (siah E3 ubiquitin protein ligase 1)
- TINF2 (TERF1 interacting nuclear factor 2)
- TMEM41B (transmembrane protein 41B)
- WBP1L (WW domain binding protein 1 like)
- ZC3H13 (zinc finger CCCH-type containing 13)
- ZNF10 (zinc finger protein 10)
- ZNF583 (zinc finger protein 583)

Predicted targets, score 90 to 100 (24):
ZEB1, TMEM255A, FAM111B, MAK16, TMEM196, SNAP25, PYCARD, SCAMP1, CADM2, USP37, SSH2, CRKL, NPTX1, INTS7, SLITRK1, NCBP3, TAOK1, RBM27, MCCC2, UBAP1L, RUMY1, XPO1, POGLUT2, LRP1B

Transcript models since retired from RefSeq, score 80 or more (104):
XM_014110895, XM_536971, XM_014110268, XM_005636327, XM_014121985, XM_005634102, XM_005621532, XM_014106384, XM_014107782, XM_545643, XM_005616014, XM_005623075, XM_005641850, XM_005621531, XM_843328, XM_005619419, XM_014121984, XM_005616789, XM_005638120, XM_014119394, XM_844168, XM_014110313, XM_536302, XM_005616787, XM_014107781,
XM_005636040, XM_005617469, XM_005628266, XM_014107011, XM_005620883, XM_014121516, XM_014108033, XM_014111326, XM_843366, XM_014110564, XM_845564, XM_005626139, XM_014110266, XM_014110896, XM_005638118, XM_005616790, XM_014119393, XM_014115939, XM_005628265, XM_014114601, XM_005641305, XM_005636041, XM_014110894, XM_005629385, XM_014110265,
XM_005629469, XM_014118868, XM_533013, XM_539698, XM_014119774, XM_014110267, XM_014109578, XM_005616792, XM_003434072, XM_005638119, XM_014122788, XM_014110563, XM_546818, XM_014111327, XM_005640991, XM_014122143, XM_014107780, XM_539997, XM_536289, XM_014107784, XM_005616784, XM_005629387, XM_014107783, XM_014119397, XM_003639462,
XM_014119396, XM_014110567, XM_014115137, XM_014115182, XM_005616786, XM_014119400, XM_014109244, XM_005616785, XM_005639759, XM_014119395, XM_005629470, XM_014115140, XM_003434754, XM_014120909, XM_005634104, XM_014115139, XM_005616788, XM_014114607, XM_014110188, XM_846901, XM_014119513, XM_014110566, XM_014114307, XM_005638121, XM_005629941,
XM_014110897, XM_014108783, XM_536601, XM_014115138

microRNA: cfa-miR-8821
